Organism: Homo sapiens
Source: ChEA3 tissue library, endocrine glands
Content: genes co-expressed with the factor in samples of this tissue

Co-expressed genes (300):
CDH24 TRAF4 ZDHHC18 MCM7 VCX3B ABHD17A AC145212.2 ERF CSAG4 PRKRIP1 AC004980.10 LRRC66 CTD-2561J22.2 MOB2 CTB-16J4.1 BRI3 ZNF300 CSAG1 PSEN1 YJU2B VAMP1 DOCK6 HES4 ODC1 C2orf66
RP11-1070B7.2 HDGFL1 GPRC5C PPM1AP1 DTX3 OR2B6 CLIC2 THAP12P3 MEX3D VCX3A ZNF787 OR2W6P TRIP6 GIGYF1 ZNF844 PLVAP PPDPF ZNF155 POM121 NUP62CL RP11-514P8.6 RP11-753G20.2 ZNF316 CEND1 REPIN1
AKAP17A ZNF625-ZNF20 LAMP2 CLCF1 MIA ILRUN CDC37 GPNMB HRK TRMT61A CAVIN1 SCN4B MAGEA5P TNPO2 NENF PAGE2 TRAPPC14 GUCY2F ZNF433 RRAGD SOCS4 DHRS11 XRCC3 PABPN1 RP11-330M2.4
GJC2 MAGEA12 ZNF680P1 KMT5A MTAPP1 EIF4H RALY SH2B2 ZNF887P CILP2 NUMBL TOB2 VGF FAM171A2 SLCO2A1 ARHGAP27 TRIR MAGEA2B KLHDC10 RHEB CTD-2114J12.1 E4F1 NGFR YWHAG BAZ1B
ULBP3 YJEFN3 IFRD1 LRRC3B SGPP1 ZFYVE1 PPP1R15A HOXA11 NBPF26 WDR49 MAGEC2 GNB2 DNASE1L2 ZNF580 PNRC2 BATF3 ZNF441 LUC7L2 SOX18 BMP1 SSMEM1 PLSCR2 NEU1 CYTH2 INSYN2A
SLC39A14 ZNF473 COXFA4L2 KRT18P54 IFIT2 KLHL26 RRN3 PNP GPR142 ARL4D AKAP8L LSMEM1 GPANK1 DDAH1 HIGD1B E2F1 SF3A2 GPR3 CCDC97 TRIM62 ZSCAN18 ZNF367 MAX LENG8 WNT16
UBTF NCR3LG1 ZBTB17 RP11-959I15.1 PTGS2 RBBP4 OVOL3 PPT1 AKAP17BP H1-10 USP36 NPC2 ZBTB2 AMD1 ZNF136 NUMB ZMIZ2 ATG4D PILRB FERMT2 AC079325.5 KIF22 MARCKSL1 CD300C DIO3
EEF2 SRRT CFHR3 MAGEA2 HEPACAM2 RAB8B SHOX2 RING1 DCAF15 CNKSR1 ACIN1 ZNF394 MEF2A OR2W2P ZNF446 CDK2 MAP3K6 RBM24 GARRE1 GINM1 TLCD3A AC073091.2 SPATA31F1 ZBTB7B GS1-124K5.10
ABCB8 YY1 NLRP1 HBP1 HACD2 MTPN RBL1 AC004985.12 TET1P1 KCNK5 SLC6A8 ZNF443 RGL3 MUC20P1 TMEM38A SCX C1QTNF5 DUOXA1 CH25H KCNG2 PCP2 ZNF324 NCS1 HOXC5 HIC1
MDFIC CATSPER4 GLULP6 METRNL M6PR OR51E1 ZNF878 YTHDF2 ARRDC3 TWSG1 NAB2 MBD6 CTBP2P2 RNF114 ZNF672 RFX1 FAM193B LRCH4 SPRING1 C9orf153 CYB5D1 AC255361.1 GPBP1L1 MAGEA1 PLPP1
GBA2 ZNF700 ABHD16B ZNF865 EZH2 TAF9 GORASP1 SRSF2 MAD2L2 RABGEF1 LINGO3 RAB5C CYGB TMEM59L RSPH4A MNMIP1 NHERF2 CEP170B CTC-429C10.7 DOHH ADCY8 COPRS ADM SLC25A1P5 LRRC14
ZNF142 DLL4 RBM33 DPP7 CERS2 NKX2-1 CABLES2 EIF4A2P2 GRK2 TPPP3 MTND4P32 FHIP1B OR2B2 FAM167B SIRT6 USF2 RCOR1 GPR62 RAMP3 TBC1D22B TELO2 GPC5 CATSPERD ADCY10 ZNF398

Transcription factor: TBX2 (T-box transcription factor 2)
